Transcription factor: Irx3 (Iroquois related homeobox 3)
Species: Mus musculus
Database: DoRothEA, low-confidence levels D and E
Confidence scale: A (highest, curated) to E (lowest, predicted from motifs or co-expression)

Confidence E, positive mode of regulation (106):
Sack1h, Krt8, Fam110d, Syne4, Trim29, Syt17, Cracdl, Ceacam2, Hook2, Stap2, Tst, Sgf29, Acvrl1, Liph, Arhgef19, Pla2g4f, 2610528J11Rik, Bspry, Wnt7b, Ildr1, Cldn4, Kank3, Dpysl3, Fgfr3, Shroom2,
Usp43, Sytl1, Degs2, Slc25a10, Tfap2a, Gabre, Cyp4x1, Eml1, Smagp, A530016L24Rik, Eml2, Sash1, Rab25, 2300009A05Rik, Fam110a, Zbtb7b, Rnf43, Ppp1r37, Itga7, Irx4, Dsp, Ceacam10, Cds1, Proser2, Lsr,
Duox1, Mark2, Slc29a2, Lrrc31, Baiap2, Scnn1a, Cyp4b1, Tmem54, Rbbp8nl, Pkp3, Adra2c, Cd164l2, Irx2, Mycl, Cxcl17, Lmtk3, Sema3f, Tlcd1, Jup, Ovol2, Echdc3, Tmem61, Dmkn, Ehf, Igsf3,
Tmem238, Aqp3, Slc4a11, Ceacam1, Arhgef5, Celsr1, Tek, Tfcp2l1, Gprc5c, Rassf10, Lef1, Irx5, Esam, Cnksr1, Plin5, Fam43a, Bik, Camsap3, Aacs, Scnn1b, Epha1, Cebpa, Nova2, Elmo3, Tbc1d2,
Afap1l1, Smim22, Efna4, Grhl2, Irx1, Dlk2
